positive regulation of viral transcription
Macaca mulatta, Gene Ontology annotations

Any process that activates or increases the frequency, rate or extent of viral transcription.

Identifier: GO:0050434
Synonyms: up regulation of viral transcription; up-regulation of viral transcription; upregulation of viral transcription
Parent terms: is a regulation of viral transcription; is a positive regulation of viral process
Regulates: positively regulates viral transcription
Aspect: biological process
Evidence codes: IEA electronic annotation

Genes annotated directly (3):
- MDFIC (MyoD family inhibitor domain containing): involved in, IEA
- RSF1 (remodeling and spacing factor 1): involved in, IEA
- DHX9 (DExH-box helicase 9): involved in, IEA
